# activin receptor activity

Organism: Danio rerio
Source: Gene Ontology annotations
Aspect: molecular function
Evidence codes: IBA biological aspect of ancestor

Combining with activin and transmitting the signal from one side of the membrane to the other to initiate a change in cell activity. Activin is one of two gonadal glycoproteins related to transforming growth factor beta.

Genes annotated directly (1):
- acvr2bb (activin A receptor type 2Bb): enables, IBA

Further genes annotated to more specific terms (4):
tgfbr2l acvr1bb acvr1ba acvr1c

Identifier: GO:0017002
Synonyms: activin-activated receptor activity
Parent terms: is a transmembrane receptor protein serine/threonine kinase activity
Child terms with annotated genes: activin receptor activity, type I (4)
